InterPro Predicted Protein Domain Annotations
Organism: Homo sapiens
Source: Harmonizome
Protein domains predicted for gene products based on sequence similarity to known domain signatures

CDKN1B (Cyclin-dependent kinase inhibitor 1B)
TMEM50A, TMEM50B (Uncharacterised protein family UPF0220)
RFXANK (DNA-binding, RFXANK)
MAD2L1 (Mitotic spindle checkpoint protein Mad2)
ADD3 (Gamma-adducin)
ERAL1 (GTP-binding protein Era)
SLC12A8 (Solute carrier family 12 member 8)
ACTL9 (Actin-like protein 9)
SMDT1 (Uncharacterised protein family UPF0466)
TAF10 (Transcription initiation factor TFIID, 23-30kDa subunit)
RPS15 (Ribosomal protein S19/S15)
MAP4K1, MAP4K2, MAP4K3, MAP4K5 (Mitogen-activated protein (MAP) kinase kinase kinase kinase)
TMEM102 (Transmembrane protein 102)
SLC12A9 (Solute carrier family 12 member 9)
SFTPD (Lung surfactant protein D coiled-coil trimerisation)
LMCD1, PRICKLE1, PRICKLE2, PRICKLE3, PRICKLE4, TES (PET domain)
IL4R (Interleukin-4 receptor alpha, N-terminal)
MXRA7 (Matrix-remodeling-associated protein 7)
PAK5 (Serine/threonine-protein kinase PAK7)
MRPL54 (Ribosomal protein L37, mitochondrial)
PRPF3 (U4/U6 small nuclear ribonucleoprotein Prp3)
BBS2 (Ciliary BBSome complex subunit 2, middle region)
TLN1, TLN2 (Talin, central)
CSN3 (Kappa casein)
MRPS22 (Ribosomal protein S22, mitochondrial)
INSL4, RLN1, RLN2 (Relaxin)
NACA, NACA2, NACAD (Nascent polypeptide-associated complex subunit alpha)
SNUPN (Snurportin-1, N-terminal)
COX14 (Cytochrome c oxidase assembly protein COX14)
ANGPTL4 (Angiopoietin-related protein 4)
